# L-asparagine import across plasma membrane

Organism: Mus musculus
Source: Gene Ontology annotations
Aspect: biological process
Evidence codes: IEA electronic annotation; ISO sequence orthology; ISS sequence or structural similarity

The directed movement of L-asparagine from outside of a cell, across the plasma membrane and into the cytosol.

Genes annotated directly (1):
- Slc38a3 (solute carrier family 38, member 3): involved in, ISS; ISO; IEA

Identifier: GO:1903811
Synonyms: L-asparagine import into cell
Parent terms: is a asparagine transport; is a amino acid import across plasma membrane; is a L-alpha-amino acid transmembrane transport; is a asparagine transmembrane transport
